Organism: Homo sapiens
Source: Gene Ontology annotations
Aspect: biological process
Evidence codes: IMP mutant phenotype

Genes annotated directly (1):
- PIGBOS1 (PIGB opposite strand 1): involved in, IMP PMID:31653868

Further genes annotated to more specific terms (36):
FICD, BAX, PPP1R15A, TMBIM6, DDRGK1, NCK2, BFAR, BOK, ATF6, BAK1, PTPN1, PPP1R15B, HSPA5, BCL2L11, ATAD3A, DAB2IP, TMEM33, COPS5, WFS1, ATF6B, AKT1, CREBRF, AKT2, SHISA5, NCK1,
BBC3, AKT3, PIK3R1, MIR199A1, XBP1, AGR2, ERN1, ABCA7, RACK1, DNAJB9, UFL1

GO term: regulation of endoplasmic reticulum unfolded protein response
Any process that modulates the frequency, rate or extent of endoplasmic reticulum unfolded protein response.
Identifier: GO:1900101
Synonyms: regulation of ER unfolded protein response; regulation of erUPR
Parent terms: is a regulation of intracellular signal transduction; is a regulation of response to endoplasmic reticulum stress
Regulates: regulates endoplasmic reticulum unfolded protein response
Child terms with annotated genes: negative regulation of endoplasmic reticulum unfolded protein response (22); positive regulation of endoplasmic reticulum unfolded protein response (13); regulation of ATF6-mediated unfolded protein response (4); regulation of IRE1-mediated unfolded protein response (16); regulation of PERK-mediated unfolded protein response (15)
